Organism: Homo sapiens
Source: Harmonizome dataset GeneRIF Biological Term Annotations
Set type: biological term
Association: gene-biological term associations from literature-supported statements describing functions of genes
Measurement: association by literature curation

Genes (11):
KDM6A, MIXL1, ARAF, MIR373, TGFB1, NODAL, KDM6B, FOXH1, CXCR4, SMAD2, SOX17

Set: mesendoderm
The inner of the two layers of the blastoderm that forms during gastrulation and give rise to the definitive mesoderm and endoderm. Kimmel et al, 1995.. The inner of the two layers of the blastoderm that forms during gastrulation and give rise to the definitive mesoderm and endoderm. (Experimental Factor Ontology, EFO_0001930)
